# MARCO

Organism: Homo sapiens
Source: Harmonizome dataset Pathway Commons Protein-Protein Interactions
Set type: interacting protein
Association: protein-protein associations from low-throughput or high-throughput protein-protein interaction data
Measurement: association by data aggregation

macrophage receptor with collagenous structure. The protein encoded by this gene is a member of the class A scavenger receptor family and is part of the innate antimicrobial immune system. The protein may bind both Gram-negative and Gram-positive bacteria via an extracellular, C-terminal, scavenger receptor cysteine-rich (SRCR) domain. In addition to short cytoplasmic and transmembrane domains, there is an extracellular spacer domain and a long, extracellular collagenous domain. The protein may form a trimeric molecule by the association of the collagenous domains of three identical polypeptide chains. [provided by RefSeq, Jul 2008] (NCBI Entrez Gene Database, 8685)

Genes (2):
SCGB3A1, SCGB3A2

Link: http://www.ncbi.nlm.nih.gov/gene/8685
